Organism: Mus musculus
Source: Gene Ontology annotations
Aspect: biological process
Evidence codes: IBA biological aspect of ancestor; IDA direct assay; IEA electronic annotation; IMP mutant phenotype; ISO sequence orthology; ISS sequence or structural similarity

Genes annotated directly (5):
- Atg5 (autophagy related 5): involved in, IMP PMID:22982048; IBA; IEA; ISO
- Sqstm1 (sequestosome 1): acts upstream of or within, ISO | involved in, IDA PMID:25723488; IDA PMID:33397898; IBA; IEA; 1 more
- Ubqln1 (ubiquilin 1): involved in, ISS; IEA; ISO
- Wdfy3 (WD repeat and FYVE domain containing 3): involved in, ISS; IBA; ISO
- Wdr81 (WD repeat domain 81): involved in, ISS; IBA; IEA; ISO

Genes annotated directly: acts upstream of or within, ISO (4):
- Kat5 (K(lysine) acetyltransferase 5)
- Lypla1 (lysophospholipase 1)
- Zdhhc19 (zinc finger, DHHC domain containing 19)
- Hdac6 (histone deacetylase 6)

Genes annotated directly: involved in, IBA (4):
- Atg4b (autophagy related 4B, cysteine peptidase)
- Atg4d (autophagy related 4D, cysteine peptidase)
- Atg4c (autophagy related 4C, cysteine peptidase)
- Atg4a (autophagy related 4A, cysteine peptidase)

GO term: aggrephagy
The selective degradation of protein aggregates by macroautophagy.
Identifier: GO:0035973
Parent terms: is a macroautophagy
